regulation of synaptic vesicle endocytosis (GO:1900242)
Drosophila melanogaster, FlyEnrichr library GO Biological Process GeneRIF

Set type: genes linked to the term through PubMed papers that mention both

Genes (18):
- BicD (Bicaudal D)
- brat (brain tumor)
- cac (cacophony)
- CASK (CASK)
- Chc (Clathrin heavy chain)
- comm (commissureless)
- Dap160 (Dynamin associated protein 160)
- EndoA (Endophilin A)
- Hsc70-4 (Heat shock protein 70 cognate 4)
- Mad (Mothers against dpp)
- Nedd4 (Nedd4)
- Nlg3 (Neuroligin 3)
- Nrx-1 (Neurexin 1)
- Ppt1 (Palmitoyl-protein thioesterase 1)
- sra (sarah)
- Synj (Synaptojanin)
- twf (twinfilin)
- Vps35 (Vacuolar protein sorting 35)
